abnormal orbit morphology
Mus musculus, Mouse Genome Informatics, Mammalian Phenotype annotations of single-gene genotypes

any structural anomaly of the bony ring that supports the eyeball and supporting tissues and is formed by parts of several cranial bones

Identifier: MP:0010030
Synonyms: abnormal eye socket morphology; abnormal orbit; orbit abnormalities
Parent terms: is a abnormal cranium morphology; is a abnormal eye morphology
Child terms with annotated genes: abnormal orbitosphenoid bone morphology (8); abnormal orbit size (6); abnormal orbit shape (2); vertical orbital dystopia (1)

Genes whose perturbation gives this phenotype (6):
- Ccd (cleidocranial dysplasia): Ccd/Ccd<+> PMID:8270769
- Ednra (endothelin receptor type A): Ednra<m1Mhda>/Ednra<m1Mhda> PMID:27671791
- Foxc2 (forkhead box C2): Foxc2<tm1Miu>/Foxc2<+> PMID:12719382
- Hyal2 (hyaluronoglucosaminidase 2): Hyal2<tm1.1Bfla>/Hyal2<tm1.1Bfla> PMID:18772348
- Mmp14 (matrix metallopeptidase 14 (membrane-inserted)): Mmp14<tm1Hbh>/Mmp14<tm1Hbh> PMID:10520996
- Pedm83: Pedm83/Pedm83<+>

Further genes annotated to more specific terms (15):
Foxf2, Fgfr2, Lmna, Tcof1, Otx2, Tmem53, Bex3, Tnfsf11, Gena359, Rarg, Rarb, Gli3, Ror2, Ltbp3, Otx1
